PD228691
Homo sapiens, Probes & Drugs

Targets (7):
- AMPC: biochemical pActivity 4.3
- FBXO3 (F-box protein 3): biochemical pActivity 4.47
- FFP: biochemical pActivity 4.3
- POLB (DNA polymerase beta): biochemical pActivity 4.85
- SKA: biochemical pActivity 6.27
- TDP1 (tyrosyl-DNA phosphodiesterase 1): biochemical pActivity 4.5
- TGR: biochemical pActivity 4.8
